mucin granule
Bos taurus, Gene Ontology annotations

A secretory granule that contains mucin.

Identifier: GO:0098594
Parent terms: is a secretory granule
Aspect: cellular component
Evidence codes: IBA biological aspect of ancestor; IEA electronic annotation

Genes annotated directly (2):
- SLC17A9 (solute carrier family 17 member 9): is active in, IEA
- VAMP8 (vesicle associated membrane protein 8): is active in, IBA | located in, IEA
